Gene list: chemical homeostasis (GO:0048878)
Species: Saccharomyces cerevisiae
Database: YeastEnrichr library GO Biological Process 2018
Set type: genes annotated to a Gene Ontology biological process

Genes (14):
- APQ12 (Apq12p)
- BRL1 (Brl1p)
- BRR6 (Brr6p)
- CLD1 (carboxylic ester hydrolase)
- CQD2 (Cqd2p)
- CRG1 (S-adenosylmethionine-dependent methyltransferase)
- CRZ1 (DNA-binding transcription factor CRZ1)
- ECM18 (alpha/beta hydrolase family protein)
- ICT1 (lysophosphatidic acid acyltransferase ICT1)
- LDH1 (triacylglycerol lipase)
- LPL1 (putative hydrolase)
- MCP1 (Mcp1p)
- POX1 (acyl-CoA oxidase)
- QDR3 (Qdr3p)
